Disease: spermatogenic failure 8
Species: Rattus norvegicus
Database: Rat Genome Database disease ontology annotations
Description: A spermatogenic failure that is characterized by autosomal dominant inheritance of azoospermia or moderate to severe oligozoospermia that has material basis in heterozygous mutation in the NR5A1 gene on chromosome 9q33.
Identifier: DOID:0070169
Synonyms: SPGF8
Parent terms: is a autosomal dominant disease; is a spermatogenic failure
Evidence codes: ISO sequence orthology

Genes annotated directly (1):
- Nr5a1 (nuclear receptor subfamily 5, group A, member 1): ISO from OMIM; ISO from ClinVar PMID:25741868
